Organism: Homo sapiens
Source: Harmonizome dataset TISSUES Curated Tissue Protein Expression Evidence Scores
Set type: tissue
Association: protein-tissue associations by integrating evidence from manual literature curation
Measurement: association by literature curation

Genes (434):
AASDH, AASDHPPT, AATF, ABCB7, ABI1, ACE, ADAM15, ADD2, ADGRE1, AFF4, AHCY, AHSA1, AHSP, AKAP12, ALAS2, ALG5, AMZ2, ANAPC11, ANAPC15, ANGPT2, ANXA2, AOAH, APOM, ARF6, ARHGAP25,
ARL1, ARL4A, ARL6IP5, ASF1A, ATOH8, ATP5MF, ATP5MG, ATP5MJ, ATP5PD, ATP6V1G1, ATRAID, AUP1, BABAM1, BAZ1A, BCL2A1, BMAL2, BRF2, BTD, BTK, BUB1B, BZW2, C1GALT1C1, C2orf15, CA5A, CARD8,
CC2D1B, CCDC167, CCDC59, CCN2, CCND3, CCRL2, CCT5, CD300A, CD300LF, CD68, CD84, CDK5RAP1, CETN2, CFAP263, CFLAR, CHMP4A, CHMP5, CHST1, CHST2, CIAO2B, CKLF, CLDND1, CLEC7A, CNIH1, CNIH4,
CNOT2, CNPY3, COA3, COL15A1, COPZ1, COQ9, COX16, CTBP2, CTDSPL2, CUX1, CUX2, CXXC5, CYLD, CYP27A1, DAPP1, DCAF13, DCPS, DDAH2, DDOST, DDX27, DGKE, DIO2, DNAJC8, DPH5, DYNLRB1,
E2F6, ECE1, EEF1E1, EIF3K, EIF3L, EIF4E2, EIF6, ELOA, ELP5, EMC4, EMCN, ENG, ENO1, ENTPD1, ERG28, ESM1, EVI2B, FADD, FARS2, FARSB, FGF5, FGFR1, FIBP, FLOT1, FLT1,
FLVCR2, FMC1, FN1, FOXP1, FUCA1, FUT7, FXYD5, FYB1, FZD5, GATB, GCDH, GFI1B, GINS2, GMFG, GNG5, GOLGA7, GOSR1, GP1BB, GPHRA, GPHRB, GPSM3, GSKIP, GSTK1, HACD3, HACL1,
HAVCR2, HBA1, HBA2, HERPUD1, HIGD1A, HIKESHI, HRH4, HUWE1, HYPK, IFT25, IFT74, IL12RB1, IMPA1, ING3, INIP, IPO9, ITGBL1, ITM2A, JAG1, JKAMP, JTB, KCNIP2, KCNMA1, KDR, KLF12,
KLHDC3, LAMTOR2, LAT2, LDHA, LIPA, LRP8, LTAP1, LTN1, LUC7L2, LYPLA1, MACROH2A1, MAGOH, MARCHF2, MED11, MED4, METTL2A, MKRN2, MMADHC, MMP9, MORF4, MPC1, MPDU1, MPP1, MRPL18, MRPL22,
MRPL27, MRPL32, MRPL33, MRPL37, MRPL38, MRPL42, MRPL48, MRPL51, MRPS17, MRPS18B, MRPS23, MRPS24, MRPS28, MRPS7, MS4A7, MSRB1, MTCH2, MTERF4, MTFP1, MTM1, MTRES1, MYD88, MYL9, MYLK, NACA,
NACA3P, NCF1, NCF1C, NCF2, NDOR1, NDRG1, NDST1, NDUFA2, NDUFA3, NDUFA7, NDUFAF4, NDUFB1, NDUFB10, NDUFB2, NDUFB6, NDUFB8, NDUFB9, NDUFC1, NDUFC2, NDUFS5, NELFCD, NHP2, NIP7, NIPSNAP3A, NLRP3,
NOP16, NOP58, NOS3, NSFL1C, NSMCE1, NT5C3A, NUCB1, NUDT5, ORMDL1, ORMDL2, OSER1, OSTC, OSTM1, OTUB1, P2RX7, P4HA3, PAIP2, PARP9, PDE4D, PDZD11, PFDN2, PGD, PGS1, PHLDA2, PIGP,
PIGY, PLA2G2D, PLAT, PLTP, PMPCB, PNISR, PNRC2, POLI, POLR1C, POMP, POP5, PPA2, PPBP, PPHLN1, PPIF, PPP1CB, PPP1R15A, PPP2R5C, PRKAA1, PRKD2, PRPF40A, PRSS23, PSMA7, PSMC4, PTAFR,
PTPN11, PTPN6, RAB23, RABGAP1, RAN, RANGRF, RARG, RBM22, RBM8A, RCL1, RFXANK, RIPK1, RNF181, RORA, RPL14, RPL26L1, RPL36, RPRD2, RRP36, RTCB, RTN4, S1PR1, SAE1, SARAF, SARNP,
SCAMP1, SCARF1, SCFD1, SCIMP, SDCCAG8, SDR42E1, SEC22B, SEC61G, SELE, SELENOK, SERF2, SETD2, SF3A2, SIGLEC15, SIRPB2, SKIL, SLC12A6, SLC2A5, SLC60A2, SLC7A7, SLMAP, SMAD7, SMC3, SMIM24, SON,
SPAG7, SPCS1, SPRY4, SRRM2, SSU72, STAC, STOML2, STX5, STXBP6, STYX, SUCNR1, SUPV3L1, SWAP70, TBC1D7, TBCA, TBCK, TCF15, TDP2, TECR, TESPA1, TFIP11, THYN1, TIMM17B, TIMM21, TLE5,
TMEM106A, TMEM138, TMEM14C, TMEM216, TMEM230, TMEM258, TMEM59, TMEM69, TMEM9, TNFAIP2, TNFAIP8, TNFRSF25, TNFSF15, TNFSF18, TRAPPC2L, TRAPPC4, TRAPPC6A, TRAT1, TRIAP1, TRMO, TRMT112, TRNT1, TXNDC17, TYROBP, UBE2E3,
UBE2J1, UFC1, UNC50, UQCR10, USP39, UXT, VAMP1, VAMP5, VCAM1, VDAC3, VNN1, VOPP1, VPS26A, VPS4B, VTA1, VWF, ZC3H15, ZC3H7A, ZC3HC1, ZCCHC17, ZCCHC7, ZDBF2, ZDHHC17, ZMYM5, ZNF254,
ZNF326, ZNF385A, ZNF571, ZNF581, ZNF706, ZNF71, ZNF713, ZRANB1, ZYX

Gene set: connecting stalk
A bridge of mesoderm connecting the caudal end of the young embryo with the trophoblastic tissues; the precursor of the umbilical cord. (BRENDA Tissue and Enzyme Source Ontology, BTO_0004705)
